uvrag
Homo sapiens, Harmonizome dataset GeneRIF Biological Term Annotations

UV radiation resistance associated. This gene complements the ultraviolet sensitivity of xeroderma pigmentosum group C cells and encodes a protein with a C2 domain. The protein activates the Beclin1-PI(3)KC3 complex, promoting autophagy and suppressing the proliferation and tumorigenicity of human colon cancer cells. Chromosomal aberrations involving this gene are associated with left-right axis malformation and mutations in this gene have been associated with colon cancer. [provided by RefSeq, Jul 2008] (NCBI Entrez Gene Database, 7405)

Set type: biological term
Association: gene-biological term associations from literature-supported statements describing functions of genes
Measurement: association by literature curation

Genes (9):
- AKT1 (AKT serine/threonine kinase 1)
- ATG14 (autophagy related 14)
- BAX (BCL2 associated X, apoptosis regulator)
- BCL2L1 (BCL2 like 1)
- BECN1 (beclin 1)
- GRB2 (growth factor receptor bound protein 2)
- PIK3C3 (phosphatidylinositol 3-kinase catalytic subunit type 3)
- PIK3R4 (phosphoinositide-3-kinase regulatory subunit 4)
- UVRAG (UV radiation resistance associated)
